Organism: Homo sapiens
Source: Alliance of Genome Resources disease annotations
Evidence codes: IAGP association of genotype and phenotype

Associated genes (1):
- SPG11 (SPG11 vesicle trafficking associated, spatacsin): implicated, IAGP

Disease: Charcot-Marie-Tooth disease axonal type 2X
A Charcot-Marie-Tooth disease type 2 that has material basis in homozygous or compound heterozygous mutation in the SPG11 gene on chromosome 15q21.
Identifier: DOID:0110176
Synonyms: Charcot-Marie-Tooth disease, autosomal recessive, type 2X; Charcot-Marie-Tooth disease, axonal, autosomal recessive, type 2X; CHARCOT-MARIE-TOOTH NEUROPATHY, TYPE 2X; CMT2X
Parent terms: is a Charcot-Marie-Tooth disease type 2; is a autosomal recessive disease
